tRNA pseudouridine(38-40) synthase activity
Dictyostelium discoideum, Gene Ontology annotations

Catalysis of the reaction: uridine(38/39/40) in tRNA = pseudouridine(38/39/40) in tRNA. Modifies uridine(38), uridine(39) and/or uridine(40) in tRNA.

Identifier: GO:0160147
Synonyms: PSUI activity; tRNA pseudouridylate synthase
Parent terms: is a tRNA pseudouridine synthase activity
Aspect: molecular function
Evidence codes: IEA electronic annotation

Genes annotated directly (1):
- DDB_G0283061 (hypothetical protein): enables, IEA
